Organism: Rattus norvegicus
Source: Rat Genome Database, Mammalian Phenotype annotations

Genes whose perturbation gives this phenotype (2):
- Hr (HR, lysine demethylase and nuclear receptor corepressor): PMID:21325752
- Krt71 (keratin 71): PMID:20179389

Phenotype: dilated hair follicle
the luminal space of one or more of the hair follicles is increased in volume or area, sometimes with an increase of contained fluid or sebum
Identifier: MP:0010699
Synonyms: dilated hair follicles; distended hair follicle; distended hair follicles; hair follicle dilation
Parent terms: is a abnormal hair follicle morphology
